Gene set: GOBP_REGULATION_OF_MICROTUBULE_BASED_PROCESS
Species: Homo sapiens
Database: MSigDB 2026.2.Hs, GO biological process
Description: regulation of microtubule-based process
Exact source: GO:0032886

Members (266):
PDE4DIP, PPP2CA, CKAP2, IGBP1, EPPIN, FKBP4, AURKA, FES, CHMP2B, RBX1, FBXL13, CHMP4B, CAMSAP3, HSPA1A, RNF4, MACF1, TACR1, SEMG2, XRCC3, DCTN1, TRIM58, PSRC1, SASS6, MAP6, RHOA,
TEX101, MARK4, PRKAA2, ATXN7, STMND1, CIB1, ARHGEF2, MAPT, PPP2CB, TAC4, CYLD, CLASP1, NUP62, APC, MID1, BICD2, C10orf90, TRIM46, GAS2L2, BBS1, KATNB1, CEP295, RUFY3, GIT1, DRC1,
HNRNPU, CHMP7, NUMA1, FBXW5, MAPRE2, DYRK1A, SPAG5, CFAP298, TPPP2, GEN1, RUFY4, SLAIN1, CPAP, LAMP1, FGF13, CAMSAP2, SEMG1, DNAAF1, TBCD, CFAP20, MAPRE3, SKP1, MEMO1, TRIM54, KIF21A,
ERBB2, TRIM37, IQCF1, INPP5J, HAUS8, PLK1, STIL, CYB5D1, RNASE10, TTLL6, HAUS3, CUL1, TACC3, CEP76, CDK2AP2, IFT54, CHMP1B, MKKS, RIPOR2, PAFAH1B1, GRK2, MAP1S, MID1IP1, RAB6C, NPM1,
BICD1, SLAIN2, KIF9, WDR62, BRCA1, DIAPH1, CCDC39, HAUS6, SKA1, CEP295NL, RCC1, STMN4, EML3, TOGARAM1, PRUNE1, CLTC, BORCS5, ARL2, SPEF1, TTBK2, DYNLT2B, ANKRD53, HDAC6, OCLN, PAK1,
SNCA, CEP70, CDK5RAP2, TPPP, NME7, CHMP6, MAPRE1, HAUS1, CHMP2A, KAT2A, HAP1, CLIP3, STMN3, KAT2B, CDK5R1, TRPV4, CHMP5, CDH5, TAOK1, GBA2, CCR6, EML2, NAV3, DEFB1, PRKACA,
BORA, ABL1, CHMP3, CENATAC, CEP97, SENP6, ARHGEF7, RPS3, ROCK2, CCDC40, SKA3, CLIP1, TAC1, CCNL2, MAP4, BBS4, MAP6D1, EPHA3, CEP120, CAV3, ADAM7, DNAH11, RAE1, HAUS5, NAT10,
MAP2, MAP1A, RBM14, MARK2, TRIM36, BBS2, SKA2, CCNF, ALMS1, PDCD6IP, APC2, HAUS2, PKHD1, PPP1R35, PRDM14, DIXDC1, MECP2, FNTB, CFAP43, FNTA, FAM107A, HAUS4, CHMP4C, POC1B, SAXO6,
TPX2, CCSAP, CFAP206, MAP10, TMEM67, SPAST, PLK4, HSPA1B, GAS2L1, GSK3A, TACR3, PRKAA1, CCDC15, ROCK1, TTC21B, CDK11B, CHMP1A, PARP3, SPICE1, CATSPER1, CFAP69, STMN1, FSD1, STMN2, DYNC1H1,
CHMP4BP1, PGAM4, CDK11A, MAP1B, ATF5, CDKL5, ODAD2, TAC3, MAP9, BMERB1, KLHL42, TACR2, CLASP2, PLK2, GPSM2, TPR, FEZ1, SIRT1, AKAP9, CKAP5, CEP131, CAMSAP1, VPS4B, GSK3B, DRC2,
HDGFL3, STK11, EFNA5, IRGC, HAUS7, GNAI1, TUBB4A, CHORDC1, CCNL1, ATAT1, MAPK15, NAT9, AURKB, CHMP4A, DRG1, CLXN
